# SLC25A3P2

Organism: Homo sapiens
Source: miEAA, NPInter precursor

microRNAs (2):
- hsa-mir-32
- hsa-mir-411
